Organism: Caenorhabditis elegans
Source: ChIP-Atlas target genes
Method: ChIP-seq peaks within 1 kb of the transcription start site, averaged over public experiments; at most 1,000 genes are listed

Genes ranked by mean peak score (1000):
tasp-1, rnf-113, K01G5.10, iff-2, F54C9.14, rpl-35, rpl-3, ZK1248.17, H41C03.3, tra-3, dld-1, nspg-9, sec-61.G, F32D8.13, rpl-11.2, W09C5.12, F32D8.7, egg-5, mog-4, puf-9, atat-2, hsp-60, Y22D7AL.10, spcs-3, K12H4.5,
K12H4.3, tag-340, nhl-2, cox-5A, ska-3, rps-12, rpl-15, K11H12.8, K11H12.1, rpl-12, lin-54, F07H5.13, egl-30, C53H9.4, rps-19, hsr-9, ins-39, set-16, drr-2, eelo-2, eef-1A.2, rab-18, par-2, kbp-4, T27A8.7,
Y105C5A.1, pqn-70, K12H4.6, rps-23, dpm-3, rps-28, Y41D4B.4, cbp-1, drap-1, ppm-2, mcrs-1, atp-1, sqd-1, cdc-48.1, cct-8, Y55F3AR.2, set-21, rpl-7A, mig-5, cct-1, mdt-19, apb-1, gpap-1, scpr-1, Y57G11C.8,
sco-1, hsp-3, C15H9.5, C01F1.6, jtr-1, Y77E11A.7, ndk-1, cert-1, plrg-1, uggt-1, tre-1, dad-1, epg-7, vha-12, C04A11.5, F17E5.2, tub-2, rpl-18A, cyc-2.1, Y71G12A.5, Y17G9B.5, hat-1, M03C11.3, pqn-51, K11D12.14,
fust-1, rfc-4, eef-1A.1, elk-2, wip-1, larp-1, serp-1.1, cmtr-1, wapl-1, trap-3, sec-61.B, htz-1, dpy-23, malt-1, ceh-38, usp-4, fbxb-58, rpl-22, ify-1, cnk-1, T13C5.6, C14F11.7, ZC506.1, vps-39, F44E7.4,
C27C12.4, C27C12.1, T28B8.1, rab-5, nmat-2, Y25C1A.8, hsp-12.3, F38E11.9, srx-115, rps-3A, ifet-1, rpl-36A, nuo-1, C09H10.4, attf-2, F09G2.2, ztf-7, sec-15, C28G1.2, lin-7, Y54G11A.9, Y54G11A.17, elof-1, rps-20, ekl-4,
zfp-3, eef-2, clsp-1, bet-2, rpl-28, mrpl-49, thoc-7, rpl-29, B0513.4, F13H8.2, rps-24, prp-8, let-70, klc-1, bath-42, atg-7, lin-23, unc-16, unc-14, set-4, T26A8.4, pdtf-1, C37C3.9, C37C3.2, C37C3.18,
rps-15A, polh-1, epn-1, rps-10, tmem-39, rpl-6, spc-1, hsp-90, C47E8.4, C47E8.11, hmg-1.2, pir-2, C34C12.8, asb-2, rml-4, unc-37, rps-15, F36A2.9, rsp-6, C33H5.13, prp-19, emb-1, K10D2.5, mrpl-28, rpl-41.2,
rpl-41.1, gnrr-1, cnnm-2, R04E5.9, ttc-7, ddp-1, unc-85, mdt-26, eif-3.C, mig-38, F40F11.3, snr-4, F55A11.6, F13C5.2, ins-13, F08G2.5, vha-8, ppm-1.A, cec-1, C17H12.2, vig-1, vps-60, F41E6.15, gmps-1, cap-2,
rbr-2, icd-2, Y59A8B.24, tim-1, mtm-3, Y75B8A.23, pfd-1, F01G4.6, swsn-3, W02D3.4, W02D3.13, eif-3.B, ZK1098.12, rpl-5, col-38, glit-1, dnj-14, zip-2, lam-1, W03F8.4, sdha-1, rpl-14, ift-43, fut-3, Y57G11C.5,
epg-9, cpsf-1, trap-2, set-26, ile-2, tsr-2, wwp-1, gcy-33, cpr-9, scpl-3, rpb-3, pas-4, C04C11.25, arf-1, B0284.3, nra-2, lin-53, R13A5.7, atp-2, C34E10.12, C34E10.10, C55C3.8, F20D12.12, nhr-49, mek-5,
Y105C5A.1272, Y105C5A.1268, C37A2.8, nhr-1, hex-3, fbxb-85, tmie-1, cept-2, spk-1, rheb-1, B0464.9, snrp-40.1, F08G12.3, F58D5.5, sms-2, aak-2, nbs-1, mdt-1.2, cdk-7, R11.4, his-37, C50F4.6, ntl-2.1, ears-2, T24B8.3,
uncp-18, tag-30, let-92, hyls-1, hpo-9, ech-2, F36A2.7, eef-1B.1, dhhc-9, aco-2, mrpl-37, lin-38, top-2, npp-3, rsp-2, rsp-1, pdhk-2, F46H5.2, rps-9, lsm-1, maa-1, C18D11.3, swp-1, rpl-23, sym-4,
M02F4.2, tbc-14, oga-1, cct-7, T10B5.4, lin-66, T07A9.14, K04F10.7, cpt-2, Y39B6A.43, H05C05.2, C08F8.9, tmed-10, miz-1, hel-1, C26D10.4, rme-4, eat-16, nhr-47, dnj-19, K08F11.1, lgg-1, tba-2, tba-1, cox-5B,
C47B2.2, C14A11.9, czw-1, hrpr-1, cox-6B, nduc-2, Y71H2AM.20, C14B9.3, dnj-13, F54D5.9, tmem-107, rps-26, zfyv-19, C18B12.4, bmy-1, Y18D10A.4, F09E5.11, F02E9.5, lin-59, ccar-1, Y94H6A.3, citk-1, eor-2, klp-18, cogc-2,
cebp-1, rpl-37A, bop-1, klp-6, C06A1.6, twf-2, vps-32.1, icd-1, C56C10.7, rpl-34, ppm-1.H, lgg-2, let-526, T02E1.2, pqn-59, mai-2, klp-13, B0546.4, mrps-7, mpk-2, Y57G11C.3, T26G10.1, F53C11.5, F02C12.3, twk-5,
spe-15, rps-13, nfya-1, nfx-1, lsd-1, crt-1, nol-10, cec-5, vha-15, rps-27, rbm-39, eef-1G, ctf-4, atg-3, abcf-2, T27E9.2, picd-1, mgrn-1, met-1, C43E11.12, phb-2, rps-21, nrde-2, atad-3, nbet-1,
Y59E9AL.36, rps-4, rpl-13A, gtbp-1, glt-3, Y43B11AR.3, lias-1, K08F4.3, gst-27, gst-26, dhhc-3, Y43F8C.3, fau-1, rpl-39, dot-1.1, dnsn-1, C26F1.3, C24H12.4, cgh-1, C07H6.9, nlp-4, F59C6.18, wshc-2, pdl-1, eel-1,
kin-29, egl-3, cup-14, ndub-8, nos-3, lin-36, dpy-27, chd-7, Y53C12B.1, Y62E10A.3, npp-8, mif-4, ipla-6, lmp-1, arr-1, B0511.11, par-5, M117.3, ubq-2, set-25, set-20, frg-1, ZK1010.2, mcm-3AP, aakg-5,
imp-2, enpl-1, rpl-21, myrf-2, atg-18, C14B9.10, C06A6.2, akt-2, xbp-1, Y87G2A.18, Y87G2A.1, rpl-4, B0041.8, wdr-23, ZC13.1, hsp-6, C37H5.5, smg-8, K04B12.2, cye-1, mdt-6, hlh-11, Y57E12AL.6, Y57E12AL.1, rab-14,
nipi-3, grk-1, F19C6.2, hmgs-1, F25B4.4, madd-3, W06H8.6, rpl-9, lpd-7, eif-3.E, B0511.17, otub-2, nhr-32, bra-1, ubc-25, lin-13, K10C3.4, lin-40, vbh-1, spn-4, spe-39, mrpl-17, lsm-6, clu-1, prp-40,
Y80D4G.2, pdi-6, sta-1, rpsa-1, rbg-3, lin-28, B0393.8, chmp-7, cdk-11.2, arp-11, sax-1, tmem-24, R11G1.2, pafo-1, ccdc-47, rps-16, mut-15, fib-1, sop-2, dyci-1, cfim-2, slrp-1, cpf-2, acs-2, kin-19,
ntl-11, epc-1, Y111B2A.12, rbc-1, C04A2.15, ubxn-3, thk-1, rad-51, npl-4.2, npl-4.1, eif-3.L, acs-13, gpa-7, clpp-1, pcf-11, sor-3, rps-17, F37F2.2, seip-1, gut-2, eea-1, F48C1.3, pabp-2, mrps-28, mrps-21,
marc-3, jmjd-1.2, F29B9.11, vps-72, C17E4.11, ZK154.4, ubc-6, cey-1, aka-1, hrpf-1, gpc-2, sas-4, num-1, F10E9.11, F10E9.10, immt-1, gex-3, nduf-2.2, dlc-1, pole-3, ipla-2, hrpk-1, swsn-7, sre-23, pkhm-2,
rab-7, mex-1, mec-6, fzr-1, W03C9.5, R07E4.5, R07E4.3, tmem-208, sri-5, rsr-1, ran-4, rpb-11, W05H12.4, W01G7.4, C01A2.1, mbk-1, sap-140, misc-1, B0432.10, sgt-1, btbd-10, unc-40, spe-48, npp-7, aps-2,
spgt-1, vps-25, C36B1.9, ndab-2, glr-6, pcyt-2.1, npp-14, cel-1, syf-2, K04G7.1, unc-116, unc-108, mnk-1, ubc-7, C03A3.2, tiar-1, prx-1, F53A3.7, F09E5.8, lelo-4, C18A3.10, phip-1, gsp-2, gei-4, cids-2,
fkb-6, F31D4.2, maph-1.1, din-1, pab-2, B0205.9, pld-1, lin-15B, F22D3.4, C04G6.2, spcs-2, mrg-1, gmeb-1, tomm-20, mans-3, pqn-87, ppm-1.G, mppb-1, gfi-3, fem-3, dagl-2, chst-1, alh-11, T17H7.7, M163.8,
M163.11, C41C4.9, fbxl-2, unc-58, syd-2, sas-5, rsu-1, piit-1, col-181, rme-1, smu-1, sec-16A.2, C18B2.4, nol-56, Y39G8B.2, gldi-8, Y48G10A.2, lin-9, hst-2, fipr-17, Y48A6B.3, F57G12.1, supr-1, dnj-28, F10D7.5,
wts-1, jhdm-1, dnj-11, Y54E10A.6, T20F10.2, F38A5.2, ubql-1, pdi-3, ubxn-2, sti-1, crh-2, pigm-1, dbt-1, B0491.6, C36E6.2, rps-3, D2096.7, sna-3, let-630, hcp-6, unc-76, sucl-1, K04C1.2, srpa-68, srh-16,
daf-19, cls-2, R107.5, M01H9.3, rps-5, rpt-4, nfyc-1, mlk-1, F44E5.4, sld-2, pqn-21, larp-5, K02A6.3, rpa-2, B0205.1, rbg-1, plp-2, gldi-2, C15C6.3, try-6, saeg-2, rsl-24D1, pus-1, ctps-1, apa-2,
dpsm-1, T14G11.1, F10E9.7, F10E9.5, F10E9.4, rps-27A, arrd-19, Y119C1B.10, K05C4.7, F35F10.1, D1007.15, tram-1, nfm-1, anmt-2, C24F3.2, pde-6, Y95B8A.6, haf-9, unc-33, mrpl-40, attf-3, rcat-1, F54C4.4, lis-1, T03F6.10,
rund-1, rpl-35A, rgs-6, mrck-1, farl-11, spin-4, rsp-3, sdc-2, bag-1, dnj-9, cyn-3, Y73B6BL.29, F59E12.6, F59E12.15, unc-115, T27A3.8, R04F11.5, R04F11.2, agt-2, Y71H2AM.3, F09E5.3, unc-57, tag-294, dpy-22, cct-6,
alh-9, W09G10.9, F26F2.7, gpb-1, T10E9.8, T10E9.2, F44E5.17, taf-12, orc-5, dhs-25, cyb-1, D1005.4, D1005.10, ucr-1, ddx-15, ZK1321.4, Y53C12A.6, M04B2.4, rga-8, hst-6, col-85, brc-1, acs-19, rpl-38, clec-223,
wve-1, R06C1.4, C46C2.2, rplp-1, phb-1, acy-1, rpl-27A, Y39E4B.6, abhd-5.2, tag-65, pqn-39, ccz-1, hrg-1, sel-10, coh-1, W02B3.3, math-33, erfa-3, pcbd-1, imb-3, hrde-4, sao-1, algn-13, R10D12.13, micu-1,
Y67H2A.2, nfki-1, meic-1, wht-3, taf-3, pola-1, har-1, dhhc-14, Y47D3A.1, vha-1, sqv-3, C33A12.4, C33A12.3, trap-1, snt-2, rps-29, eat-6, T07F10.3, F16B12.6, C09H10.5, ucr-2.2, ent-2, Y57G11C.22, Y37F4.1, rpl-13,
rnp-6, rde-10, rbc-2, pbs-1, hda-6, ndua-8, Y54F10AM.15, K08D12.3, F41H10.4, F33H2.8, F33H2.3, mekk-3, rpl-17, nhr-48, evl-14, dcn-1, cnb-1, aps-3, Y48G8AL.7, K11D2.4, F55C10.5, cbpl-1, snt-4, his-24, F55C5.17,
nhr-57, nas-10, rsp-4, nhr-256, ndx-6, ints-8, pde-12, act-4, R12E2.13, fbxa-90, efl-1, allo-1, myrf-1, crh-1, egl-17, rpl-10a, mfsd-13.1, metl-1, imb-1, ife-3, Y71F9AL.9, tpan-1, Y44A6D.1, ngat-1, B0348.10,
mev-1, ced-9, cash-1, T07C4.12, him-17, F56C9.10, npr-23, vha-9, spat-2, rbd-1, mecr-2, T23F6.3, F42F12.14, rab-19, nhr-255, Y62E10A.23, Y62E10A.20, rfgp-1, ppat-1, paa-1, mak-2, lsy-13, gtsf-1, fipp-1, F48E8.8,
gmpr-1, usp-3, rps-6, atp-3, T26E3.4, F40F4.7, F38B7.3, F38B7.17, F27C1.2, his-68, his-67, alg-5, tag-281, tag-280, gclm-1, spas-1, Y20F4.4, C55A6.7, C55A6.11, lsy-2, aqp-9, ash-2, fdx-2, Y73F8A.26, nosr-1,
ucr-2.1, ttr-20, nmat-1, lntl-1, hxk-2, dpy-30, cdk-9, ama-1, ahcy-1, usp28, T25E4.1, rpt-6, his-72, arf-6, Y116A8C.9, F53A2.9, edc-4, F28H6.7, rpl-7, rab-11.1, Y41D4A.6, Y41D4A.4, egl-21, copb-2, C06B3.7

Factor: lin-11 (Protein lin-11)
